Organism: Homo sapiens
Source: Enrichr library Rare Diseases AutoRIF ARCHS4 Predictions
Set type: genes associated with a disease
Resource: https://amp.pharm.mssm.edu/geneshot/

Genes (200):
POPDC2, UCP3, TTN, XIRP2, MYO18B, PEBP4, LDB3, SYNM, SLN, TACC2, TXLNB, RPL7P3, ADSS1, CAND2, SPEG, SMPX, ASB2, MYL3, PROB1, FBXO40, HSPB7, CFL2, FHL3, TOM1L2, SHISA4,
NEB, KLHL40, HSPB2-C11orf52, OPTN, KIF13A, ANKRD2, CLIC5, FBP2, PRKAG3, CASQ2, ASB10, SYPL2, MYOM1, PFKM, TRIM63, ESRRA, SMYD1, VGLL2, TMOD4, SORBS1, TNNT1, SEMA6C, RYR1, HSPB3, MYOM3,
MYPN, KIF1C, MYOZ1, CRAT, PACSIN3, MYF6, PLN, WI2-1896O14.1, KCNJ12, PPDPFL, TNNT3, TNNC1, SYNPO, PPP1R3C, STBD1, MYZAP, CAP2, MYO18A, STAC3, TCEA3, FITM1, SMCO1, MYBPC1, MYOT, MYOZ2,
MB, CORO6, NRAP, FXYD1, CSRP3, NEXN, PERM1, SMTNL1, NPY6RP, LRRC14B, MYBPC3, DES, GYS1, USP13, ABRA, SGCA, NFE2L1, APOBEC2, LDHD, HHATL, CACNA1S, CKM, ACO2, GPD1L, AC013461.1,
PDLIM3, SMTNL2, KLHL38, NT5C1A, TRDN, AGL, SYNPO2L, SCN4A, TNNI1, HSPB6, SH3BGR, RYR2, CA3, PGM1, CASQ1, DCAF6, S100A1, LMOD2, MYH7, RBM24, GOT1, PLPP7, KLHL41, CTNNA3, COX6A2,
CAVIN4, FYCO1, ENO3, LRRC2, MYADML2, MYOM2, ALPK3, C10orf71, HRC, PPP1R3A, TNNI2, SVIL, ACTN3, PDLIM5, CKMT2, RPL3L, PDE4DIP, SGCG, UNC45B, FABP3, HJV, TRIM54, DUSP3, SCN5A, OBSCN,
CH17-472G23.4, ATP2A2, HSPB8, SNTA1, YBX3, XIRP1, MLIP, ASB11, PGAM2, ITGA7, MFN2, CACNG1, PRKACA, ZBTB47, ATP2A1, STYXL2, TPM2, RHOQ, MYL1, ADPRHL1, OGDH, NMRK2, MYBPC2, SLC41A1, FHOD3,
TMEM38A, PFKFB1, DUSP13B, FHL1, TCAP, MYH2, PTP4A3, PPP1R12B, KLHL31, SLC25A4, AMPD1, COQ8A, MAP4, DHRS7C, ANKRD23, LRRC39, TNNC2, SRL, RP11-766F14.2, PYGM, CMYA5, JPH2, ACTN2, ACTA1, MYLK2

Gene list: Familial hypertrophic cardiomyopathy
